phosphopyruvate hydratase activity
Xenopus laevis, Gene Ontology annotations

Catalysis of the reaction: 2-phospho-D-glycerate = phosphoenolpyruvate + H2O.

Identifier: GO:0004634
Synonyms: 2-phospho-D-glycerate-hydrolase activity
Parent terms: is a hydro-lyase activity
Aspect: molecular function
Evidence codes: IEA electronic annotation

Genes annotated directly: enables, IEA (4):
- eno1.L (enolase 1 L homeolog)
- eno1.S (enolase 1 S homeolog)
- eno3.L (enolase 3 (beta, muscle) L homeolog)
- eno4.L (enolase 4 L homeolog)
